Organism: Homo sapiens
Source: ChEA3 tissue library, adipose
Content: genes co-expressed with the factor in samples of this tissue

Co-expressed genes (300):
PYM1, COX16, LSM1, COX7A2L, PSMA2, PSMB3, MRPS18C, ZDHHC4, TIMM9, SKIC8, ZFAND2A, CKS1B, TMA7, TMEM128, GABARAP, AAMDC, ZCCHC17, MRPS9, PRKRA, UFC1, TMEM256, NUDT7, MKKS, RBFA, LRRC75A,
ATP6V0E1, LSM3, PSMD7, UBE2L3, ATP6V1F, MCTS1, IGBP1, ATP5PO, GCSHP5, DAP3, RAMAC, FUNDC2, POLR2G, TRAPPC3, PSMB1, MDP1, CBR3, GPN3, MRPL33, LAMTOR5, COXFA4, GRHPR, NDUFA1, PSMB4, TMEM141,
TMEM42, STN1, EIF3K, HIKESHI, C2orf76, POLR1H, MED4, MRPL40, BRK1, NDUFS5, GET1, ATP5F1E, SNAPC5, MRPL9, MPDU1, NDUFA12, NDUFB3, ATP5F1C, NDUFS4, TMEM126A, RBX1, SLIRP, NDUFV2, MED8, LTAP1,
DGUOK, ZC3HC1, HAUS4, ECI2, NEDD8, PRR13, SNAPIN, ATP5MG, AMZ2, SVBP, MRPL20, NDUFB9, TUSC2, ATRAID, UQCRB, RNF181, MYG1, MRPL27, COMMD6, IMMP1L, MRPL16, ACAA1, MRPL24, APIP, PSMB6,
DCTN6, SMIM20, FAM32A, RPL37A, COPRS, TOMM6, POP4, NME2, TMEM35B, COX4I1, SMIM26, EOLA2, RWDD1, EOLA1, KGD4, TMEM14C, ZNF174, MRPL11, BLOC1S1, PSMD4, PARK7, WDR83OS, STX8, CCNQ, ARL6IP4,
SNRNP25, COX6C, NDUFB4, HINT2, MRPL35, CHCHD4, TIMM10, YIPF1, NDUFS3, MRPL36, TRAPPC2L, PDCD6, PFDN5, SF3B6, NAXE, MCMDC2, DAD1, TMEM14B, RPS21, SOD1, LAMTOR4, THOC7, HDAC3, MRPS31, SDHD,
PRKAG1, TMEM230, IDH3B, EMC9, TOMM7, UBL5, ANAPC13, EIF6, AC012314.1, AC012314.2, AC012314.3, AC012314.4, AC012314.5, AC012314.6, SURF1, CHCHD1, PCTP, HAX1, CBY1, IFTAP, RBIS, COMMD3, NDUFA6, PSMG2, NENF,
ATP5MC2, AP003419.11, KRT10-AS1, SMUG1, ATP5MK, MRPS21, LYPLAL1, RPS7, NDUFA13, SRI, IMP3, NGDN, FAM120AOS, MRPL46, PARL, SDHAF3, AK1, RPS10, MCEE, TOMM22, VDAC3, TIMM23, PSMA1, MRPL45, INTS12,
PRDX1, ITGAE, NDUFB5, COX6B1, MOCS2, LAMTOR1, ACYP2, PIN4, SNRPC, SETD9, PFDN1, POP5, PET100, NDUFB8, MTRES1, LYSET, RPL27, TBCA, NUDT2, DPY30, NDUFB2, TEN1, PSMA6, DMAC1, RPS29,
CHMP4A, UXT, SPR, NDUFA8, ATP5ME, POLDIP2, PHF5A, NINJ2, SARNP, UCHL3, NFU1, COX7B, RIDA, MRPS18B, UQCRH, MRPL54, MRPL18, PPP1R7, MRPS28, C19orf53, ISCU, MED11, HDDC3, SUPT4H1, SF3B5,
RPL30, POLR2K, MTX1, OVCA2, FUNDC1, DHRS4, TRAPPC2B, VCF2, RP1-302G2.5, COX17, POMP, IFT43, HSD17B10, CFAP20, CWC15, RTRAF, SRP14, PPCS, POLE4, SMDT1, COQ3, SFXN4, TRMT112, RNF5, CUEDC2,
BRF2, OR7E38P, TMEM60, RAB40B, PSMA7, CPO, PRADC1, COA3, RP11-178C3.1, HINT1, HSD17B8, OCIAD1, PHB1, GCSH, UQCRFS1, PPIH, COA5, SUCLG1, SLC25A26, CIAO2B, MORN2, ZNF232, CKLF, FIS1, RAB4A

Transcription factor: ZNF32 (zinc finger protein 32)
